# Abnormal molar morphology

Organism: Homo sapiens
Source: Human Phenotype Ontology gene annotations

An abnormality of morphology of molar tooth.

Genes with this phenotype in their diseases (1):
- FGF3 (fibroblast growth factor 3): Otodental syndrome (ORPHA:2791, very frequent)

Further genes annotated to more specific terms (57):
- ACD (ACD shelterin complex subunit and telomerase recruitment factor)
- BRF1 (BRF1 general transcription factor IIIB subunit)
- C1R (complement C1r)
- C1S (complement C1s)
- CHD3 (chromodomain helicase DNA binding protein 3)
- CPLX1 (complexin 1)
- CTBP1 (C-terminal binding protein 1)
- CTC1 (CST telomere replication complex component 1)
- DKC1 (dyskerin pseudouridine synthase 1)
- DLX3 (distal-less homeobox 3)
- EDA (ectodysplasin A)
- EDARADD (EDAR associated via death domain)
- FGFR1 (fibroblast growth factor receptor 1)
- GALNT3 (polypeptide N-acetylgalactosaminyltransferase 3)
- GJA1 (gap junction protein alpha 1)
- GREM2 (gremlin 2, DAN family BMP antagonist)
- IFT122 (intraflagellar transport 122)
- IFT43 (intraflagellar transport 43)
- IFT52 (intraflagellar transport 52)
- IRF6 (interferon regulatory factor 6)
- KCTD1 (potassium channel tetramerization domain containing 1)
- LAMB3 (laminin subunit beta 3)
- LEF1 (lymphoid enhancer binding factor 1)
- LETM1 (leucine zipper and EF-hand containing transmembrane protein 1)
- LRP6 (LDL receptor related protein 6)
- MSX1 (msh homeobox 1)
- NEK1 (NIMA related kinase 1)
- NELFA (negative elongation factor complex member A)
- NHP2 (NHP2 ribonucleoprotein)
- NHS (NHS actin remodeling regulator)
- NOP10 (NOP10 ribonucleoprotein)
- NPM1 (nucleophosmin 1)
- NSD2 (nuclear receptor binding SET domain protein 2)
- OCRL (OCRL inositol polyphosphate-5-phosphatase)
- PARN (poly(A)-specific ribonuclease)
- PAX9 (paired box 9)
- PEX1 (peroxisomal biogenesis factor 1)
- PEX6 (peroxisomal biogenesis factor 6)
- PIGG (phosphatidylinositol glycan anchor biosynthesis class G (EMM blood group))
- RAI1 (retinoic acid induced 1)
- RTEL1 (regulator of telomere elongation helicase 1)
- SMARCAL1 (SNF2 related chromatin remodeling annealing helicase 1)
- SMOC2 (SPARC related modular calcium binding 2)
- SUMO1 (small ubiquitin like modifier 1)
- TCF12 (transcription factor 12)
- TERC (telomerase RNA component)
- TERT (telomerase reverse transcriptase)
- TGFA (transforming growth factor alpha)
- TINF2 (TERF1 interacting nuclear factor 2)
- TP63 (tumor protein p63)
- TYMS (thymidylate synthetase)
- USB1 (U6 snRNA biogenesis phosphodiesterase 1)
- WDR19 (WD repeat domain 19)
- WDR35 (WD repeat domain 35)
- WNT10A (Wnt family member 10A)
- WNT10B (Wnt family member 10B)
- WRAP53 (WD repeat containing antisense to TP53)

Identifier: HP:0011070
Synonyms: Abnormal shape of molar tooth; Abnormality of molar morphology
Parent terms: is a Abnormal dental morphology
Child terms with annotated genes: Abnormal primary molar morphology (13); Agenesis of molar (14); Abnormal permanent molar morphology (55); Mulberry molar (1)
